# OSR1

Organism: Homo sapiens
Source: miEAA, miRTarBase mature

microRNAs (4):
hsa-miR-451a hsa-miR-93-5p hsa-miR-200c-3p hsa-miR-21-5p
